enucleate erythrocyte differentiation
Homo sapiens, Gene Ontology annotations

The process in which a myeloid precursor cell acquires specialized features of an erythrocyte without a nucleus. An example of this process is found in Mus musculus.

Identifier: GO:0043353
Synonyms: enucleate RBC differentiation; enucleate red blood cell differentiation
Parent terms: is a erythrocyte differentiation
Child terms with annotated genes: enucleate erythrocyte development (2)
Aspect: biological process
Evidence codes: IEA electronic annotation; ISS sequence or structural similarity

Genes annotated directly (3):
- CEBPG (CCAAT enhancer binding protein gamma): involved in, ISS; IEA
- ID2 (inhibitor of DNA binding 2): acts upstream of or within, ISS
- TSPO2 (translocator protein 2): involved in, ISS; IEA

Further genes annotated to more specific terms (2):
- NEMP1 (nuclear envelope integral membrane protein 1)
- PLEK2 (pleckstrin 2)
